Organism: Canis lupus familiaris
Source: Gene Ontology annotations
Aspect: molecular function
Evidence codes: IBA biological aspect of ancestor; IEA electronic annotation

Genes annotated directly (7):
- ALOX12: enables, IBA; IEA
- ALOX12B: enables, IBA; IEA
- ALOX15: enables, IEA; IBA
- ALOX15B: enables, IEA
- ALOX5: enables, IEA
- ALOXE3: enables, IEA
- LOC119871841: enables, IBA; IEA

GO term: arachidonate 12(S)-lipoxygenase activity
Catalysis of the reaction: arachidonate + O2 = (5Z,8Z,10E,12S,14Z)-12-hydroperoxyicosa-5,8,10,14-tetraenoate.
Identifier: GO:0004052
Parent terms: is a oxidoreductase activity, acting on single donors with incorporation of molecular oxygen, incorporation of two atoms of oxygen
